Organism: Sus scrofa
Source: Gene Ontology annotations
Aspect: molecular function
Evidence codes: IBA biological aspect of ancestor

Genes annotated directly: enables, IBA (4):
- CD1D (CD1d molecule)
- CD1B
- CD1E (CD1e molecule)
- CD1.1 (CD1 antigen)

GO term: endogenous lipid antigen binding
Binding to an endogenous cellular lipid antigen.
Identifier: GO:0030883
Parent terms: is a lipid antigen binding
